# regulation of cholesterol biosynthetic process

Organism: Rattus norvegicus
Source: Gene Ontology annotations
Aspect: biological process
Evidence codes: IDA direct assay; IEA electronic annotation; ISO sequence orthology; ISS sequence or structural similarity; NAS non-traceable author statement; TAS traceable author statement

Any process that modulates the frequency, rate or extent of the chemical reactions and pathways resulting in the formation of cholesterol.

Genes annotated directly (11):
- Erlin2 (ER lipid raft associated 2): involved in, ISO
- Apob (apolipoprotein B): acts upstream of or within, ISO
- Gpr146 (G protein-coupled receptor 146): involved in, IEA; ISO
- Aqp8 (aquaporin 8): involved in, ISS; ISO
- Dhcr7 (7-dehydrocholesterol reductase): involved in, IDA PMID:10329655
- Mvk (mevalonate kinase): involved in, NAS PMID:2158094
- Pex2 (peroxisomal biogenesis factor 2): acts upstream of or within, ISO
- Scap (SREBF chaperone): acts upstream of or within, ISO
- Erlin1 (ER lipid raft associated 1): involved in, IEA; ISO
- Cyp51 (cytochrome P450, family 51): involved in, TAS PMID:7665087
- Lpcat3 (lysophosphatidylcholine acyltransferase 3): involved in, ISS; ISO

Shown not to apply (1):
- Abca2 (ATP binding cassette subfamily A member 2): involved in, ISO

Further genes annotated to more specific terms (31):
Chlsn Mir185 Npy1r Fdps Gnai1 Sec14l2 Paqr3 LOC134482634 Mapk1 LOC134484812 Qki Marchf6 Insig1 Abcg1 Srebf1 Abcg4 Srebf2 Mir96 Mbtps2 Scp2 Apoe Idi2 Prkaca Mir182 Cyp7a1
LOC134482635 Mir98 Fgf1 Idi2-ps1 LOC134482631 Mir342

Identifier: GO:0045540
Synonyms: regulation of cholesterol anabolism; regulation of cholesterol biosynthesis; regulation of cholesterol formation; regulation of cholesterol synthesis
Parent terms: is a regulation of cholesterol metabolic process; is a regulation of sterol biosynthetic process; is a regulation of alcohol biosynthetic process
Regulates: regulates cholesterol biosynthetic process
Child terms with annotated genes: negative regulation of cholesterol biosynthetic process (15); positive regulation of cholesterol biosynthetic process (19)
